Organism: Homo sapiens
Source: Enrichr library Rummagene signatures
Set type: gene sets mined from supplementary tables of open-access papers
Resource: https://rummagene.com/

Labelled down (59):
PROCR, HEXIM1, RETSAT, PPM1D, PITPNC1, ZNF365, TRAFD1, AK1, PCNA, RAD51C, EPS8L2, TAX1BP3, IER3, RPL18, POLH, JUN, TP53, POM121, TRAF4, IER5, H1-2, ERCC5, CD81, SP1, PRMT2,
ANKRA2, BTG2, CDKN1A, PTPN14, XPC, FBXW7, RAP2B, CCNK, PLXNB2, S100A10, BTG1, GADD45A, TM4SF1, FDXR, HMOX1, MXD1, MDM2, EPHX1, H2AJ, BAX, NUDT15, SFN, CCNG1, ST14, ZFP36L1,
CASP1, POM121B, DDB2, TNNI1, NDRG1, POM121C, CEBPA, TM7SF3, HSPA4L

Gene set: PMC5364060-NIHMS808256-supplement-supp table1.xlsx-LG1 Pathways Down - Genes-p53 Pathway
Study: PMC5364060
